Mesenchymal cell, Gall bladder
Homo sapiens, CellMarker 2.0

Cell Ontology: CL:0008019
Papers: Patient-derived organoids for personalized gallbladder cancer modelling and drug screening. Clinical and translational medicine 2022 (PMID 35075805)
Tissue: Gall bladder
Condition: normal

Marker genes (2):
- COL1A1 (collagen type I alpha 1 chain): experiment (PMID 35075805)
- PDGFRB (platelet derived growth factor receptor beta): experiment (PMID 35075805)
